# sigmoid colon cancer

Organism: Homo sapiens
Source: Harmonizome dataset DISEASES Text-mining Gene-Disease Association Evidence Scores
Set type: disease
Association: gene-disease associations from automated text-mining of biomedical literature
Measurement: association by text-mining

Genes (40):
GOLGA5 KRT20 NRAS APOLD1 ZNF135 KRAS HRAS CDX2 KRT7 SMUG1 RNF43 HAL TACR2 GRHL1 IKZF3 ELAVL3 MSH2 ANKRD11 MBL2 HSF4 SERPINB3 ENG NAT2 MAPK1 SLC5A8
MUC6 IFNA1 EGFR IL6 MLH1 AFP UGT1A6 F8 PMS2 MMP7 IL10 MSH6 IL5 CRP FASLG
